B-lymphocyte surface antigen B4 (CD19)
Therapeutic Target Database, successful target

Gene: CD19
Synonyms: T-cell surface antigen Leu-12; Leu-12; Differentiation antigen CD19; B-lymphocyte antigen CD19
Class: Immunoglobulin
Function: Decreases the threshold for activation of downstream signaling pathways and for triggering B-cell responses to antigens. Activates signaling pathways that lead to the activation of phosphatidylinositol 3-kinase and the mobilization of intracellular Ca(2+) stores. Is not required for early steps during B cell differentiation in the blood marrow. Required for normal differentiation of B-1 cells. Required for normal B cell differentiation and proliferation in response to antigen challenges. Required for normal levels of serum immunoglobulins, and for production of high-affinity antibodies in response to antigen challenge. Functions as coreceptor for the B-cell antigen receptor complex (BCR) on B-lymphocytes.

Drugs by highest clinical status
Approved: Axicabtagene ciloleucel (car-t-cell-therapy); Lisocabtagene maraleucel (car-t-cell-therapy); Inebilizumab (inhibitor); Tecartus; Loncastuximab tesirine; Tisagenlecleucel (immunostimulant); Blinatumomab (modulator)
Phase 3: Obexelimab
Phase 2/3: MOR-208; CART-19 (car-t-cell-therapy); CD19 CAR T cells (car-t-cell-therapy)
Phase 2: Coltuximab ravtansine (inhibitor); MDX-1342; CART 19 (car-t-cell-therapy); SAR-3419; CAR-T cells targeting CD19 (car-t-cell-therapy); MB-CART19.1 (car-t-cell-therapy); CART-19 (car-t-cell-therapy); KYMRIAH (car-t-cell-therapy); CART-19 cells (car-t-cell-therapy); CTL019 (car-t-cell-therapy); XLCART001 (car-t-cell-therapy); JCAR015 (car-t-cell-therapy); CD19 CAR T cells (car-t-cell-therapy); MEDI-551; CD19-targeting CAR T cells (car-t-cell-therapy); Minjuvi; Xmab 5871 (modulator)
Phase 1/2: CD19 CART (car-t-cell-therapy); IM19 CAR-T (car-t-cell-therapy); Autologous Anti-CD19CAR-4-1BB-CD3zeta-EGFRt-expressing T Lymphocytes (car-t-cell-therapy); Anti-CD19-CAR vector-transduced T cells (car-t-cell-therapy); CD19 CAR-T lymphocytes (car-t-cell-therapy); CAR-T cells targeting CD19 (car-t-cell-therapy); Anti-CD19 CAR-T cells (car-t-cell-therapy); CD19 CAR T cells (car-t-cell-therapy); JCAR017 (car-t-cell-therapy); SCRI-huCAR19v1 (car-t-cell-therapy); Anti-CD19-CAR-T cells (car-t-cell-therapy); Anti-CD19 CAR-T cells (car-t-cell-therapy); CD19.CAR-T cells (car-t-cell-therapy); TBI-1501 (car-t-cell-therapy); CD19 specific CAR T cells (car-t-cell-therapy); KTE-C19 CAR (inhibitor); Anti-CD19 CAR-T cells (car-t-cell-therapy); CD19 CAR Gene Transduced T Lymphocytes (car-t-cell-therapy); Anti-CD19-CAR PBL (car-t-cell-therapy); Anti-CD19 CAR transduced T cells (car-t-cell-therapy); TriCAR-T-CD19 (car-t-cell-therapy); Anti-CD19 CAR-T (car-t-cell-therapy); Chimeric Antigen Receptor Modified T cells Targeting CD19 (car-t-cell-therapy); PCAR-019 (car-t-cell-therapy); CD19.CAR T Cells (car-t-cell-therapy); CD19 CART (car-t-cell-therapy); CART-19 cells (car-t-cell-therapy); Autologous CD19-targeting CAR T cells (car-t-cell-therapy); CARCIK-CD19 (car-t-cell-therapy); CD19-CAR T cell (car-t-cell-therapy); CD19-directed CAR-T cells (car-t-cell-therapy); Anti-CD19 CAR-T cells (car-t-cell-therapy); CD19 CAR-T Cells (car-t-cell-therapy); SJCAR19 (car-t-cell-therapy); PBCAR0191 (car-t-cell-therapy); CD19 targeted chimeric antigen receptor T cells (car-t-cell-therapy); 4SCAR19 cells (car-t-cell-therapy); JCAR014 (car-t-cell-therapy); UCART019 (car-t-cell-therapy); CD19-targeting CAR T Cells (car-t-cell-therapy); Anti-CD19 CAR T cells (car-t-cell-therapy); Humanized CD19 CAR-T cells (car-t-cell-therapy); CLIC-1901 (car-t-cell-therapy); CD19 CAR T Cells (car-t-cell-therapy); ALLO-501A; AUTO1; TAK-007; TC-110; AUTO3 (car-t-cell-therapy(dual specific)); 4SCAR19 and 4SCAR70 (car-t-cell-therapy(dual specific)); 4SCAR19 and 4SCAR20 (car-t-cell-therapy(dual specific)); Anti-CD19 and Anti-CD20 CAR-T Cells (car-t-cell-therapy(dual specific)); CART-19/22 (car-t-cell-therapy(dual specific)); CD19 and CD22 CAR-T Cells (car-t-cell-therapy(dual specific)); 4SCAR19/22 T cells (car-t-cell-therapy(dual specific)); Anti-CD19/22-CAR vector-transduced T cells (car-t-cell-therapy(dual specific)); CART-19/BCMA (car-t-cell-therapy(dual specific)); 4SCAR19 and 4SCAR123 (car-t-cell-therapy(dual specific)); CD19-TCRz-41BB and CD22-TCRz-41BB CAR-T Cells (car-t-cell-therapy(dual specific)); 4SCAR19 and 4SCAR38 (car-t-cell-therapy(dual specific))
Phase 1/2: 4SCAR19 and 4SCAR22 (car-t-cell-therapy(dual specific)); 4SCAR19 and 4SCAR30 (car-t-cell-therapy(dual specific)); Anti-CD20 CAR-T cells (car-t-cell-therapy(dual specific)); CD19 and CD20 CAR-T Cells (car-t-cell-therapy(dual specific)); CD19 and CD22 CAR-T Cells (car-t-cell-therapy(dual specific))
Phase 1: CD19 CAR-T cells (car-t-cell-therapy); CART-19 T cells (car-t-cell-therapy); CD19.CAR-aNKT cells (car-t-cell-therapy); Anti-CD19 CART Cells (car-t-cell-therapy); CD19-directed CAR-T cells (car-t-cell-therapy); Anti-CD19-CAR T (car-t-cell-therapy); Allogeneic CART-19 (car-t-cell-therapy); IM19 (car-t-cell-therapy); MEDl-551; CART19 cell (car-t-cell-therapy); CD19-CAR-T2 Cells (car-t-cell-therapy); JWCAR029 (car-t-cell-therapy); CD19 CAR T-cells (car-t-cell-therapy); Anti-CD19-CAR T cells (car-t-cell-therapy); 4SCAR19 cells (car-t-cell-therapy); EGFRt/19-28z/4-1BBL CAR T cells (car-t-cell-therapy); Human CD19 targeted T Cells (car-t-cell-therapy); PZ01 CAR-T cells (car-t-cell-therapy); 19-28z T CELLS (car-t-cell-therapy); CD19-targeted CART cells (car-t-cell-therapy); CD19 CAR T-cells (car-t-cell-therapy); CD19 CAR-T cells (car-t-cell-therapy); Duvortuxizumab; CART-19 (car-t-cell-therapy); CART-19 cells (car-t-cell-therapy); IC9-CAR19 cells (car-t-cell-therapy); CD19 Redirected Autologous T Cells (car-t-cell-therapy); Anti-CD19-CAR (car-t-cell-therapy); CD19CAT-41BBZ CAR T-cells (car-t-cell-therapy); CD19-TriCAR-T (car-t-cell-therapy); CD19-directed CAR-T cells (car-t-cell-therapy); CD19-CAR-T Cells (car-t-cell-therapy); CD19 CAR T (car-t-cell-therapy); CD19 CAR T Cells (car-t-cell-therapy); CART-19 autologous T-cells (car-t-cell-therapy); YTB323; Anti-CD19 CAR-T cells (car-t-cell-therapy); AntiCD19 CART (car-t-cell-therapy); ICAR19 CAR-T cells (car-t-cell-therapy); CD19 CAR T cells (car-t-cell-therapy); CAR-T Cells targeting CD19 (car-t-cell-therapy); CD19+ CAR T Cells (car-t-cell-therapy); IC9-CAR19 T cells (car-t-cell-therapy); CART-19 (car-t-cell-therapy); CART-19 cells (car-t-cell-therapy); ARI-0001 cells (car-t-cell-therapy); Anti-CD19 CAR-T (car-t-cell-therapy); CAR-T cells targeting CD19 (car-t-cell-therapy); CAR19 T cells carrying cytoplasmic activated PD-1 (car-t-cell-therapy); HuCART19 (car-t-cell-therapy); C-CAR011 (car-t-cell-therapy); ALLO-501; AMG 562; Sleeping Beauty CAR-TCR; CarVAC; TAK-940; KUR-502; ET019002; ET019003; NKX019
Phase 1: CTX-101; CC-97540; Anti-CD19 EBV CTL therapy; FT-819; CD19t-haNK; CD19/CD22 CAR T cells (car-t-cell-therapy(dual specific)); Patient-derived CD19- and CD22 specific CAR (car-t-cell-therapy(dual specific)); CART22-65s cells and huCART19 Cells (car-t-cell-therapy(dual specific)); CD19/CD22 CAR T-Cells (car-t-cell-therapy(dual specific)); Combotox (modulator); Anti-CD19 anti-CD20 Bispecific CAR-T (car-t-cell-therapy(dual specific)); CD19/CD22 Chimeric Antigen Receptor T Cells (car-t-cell-therapy(dual specific)); CARTmeso/19 (car-t-cell-therapy(dual specific)); CAR-20/19-T Cells (car-t-cell-therapy(dual specific)); CD19-CAR and CD28-CAR T Cells (car-t-cell-therapy(dual specific)); BCMA CART and huCART19 (car-t-cell-therapy(dual specific)); Donor-derived CD19/22 bispecific CAR-T cells (car-t-cell-therapy(dual specific)); Anti-CD19/BCMA CAR-T cells (car-t-cell-therapy(dual specific)); CART-meso-19 T cells (car-t-cell-therapy(dual specific)); RG6333; CD20-CD19 cCAR; TNB-486; TG-1801; KITE-363; BCMA-CD19 cCAR; AFM11; RO7443904
Clinical trial: CD19-CAR T Cells (car-t-cell-therapy); CD19-targeted CAR-T cells (car-t-cell-therapy); CD19-UCART (car-t-cell-therapy); Anti-CD19 Chimeric Antigen Receptor T Cells (car-t-cell-therapy); CD19-targeted CAR-T cells (car-t-cell-therapy); CD19CART (car-t-cell-therapy); CAR-CD19 T cell (car-t-cell-therapy); Anti-CD19/20-CAR vector-transduced T cells (car-t-cell-therapy(dual specific))
Phase 0: Anti-CD19 CAR T cells (car-t-cell-therapy); CART19 cells (car-t-cell-therapy)
Preclinical: SGN-19A; ATA3219; ATA2431
Investigative: Anti-CD22/CD19 mab-toxin conjugate (modulator)
